Organism: Homo sapiens
Source: Enrichr library Rummagene kinases
Set type: gene sets mined from supplementary tables of open-access papers
Resource: https://rummagene.com/

Genes (40):
CIART, CLPSL2, CNOT3, CPNE5, CTRB1, CTRB2, DAZAP2, DDX1, DLL3, DPEP3, EMC2, ETFDH, EXOG, FBXO24, FN3K, FUNDC2, GNA12, GORASP2, GPR68, GRK1, GUCA1B, HADH, HRK, INTS12, KHDRBS1,
MED12, PLK4, PPP2CA, PSMD5, SLC3A2, SLC9A8, SNAP91, SNRPD3, SOX8, TBK1, TMEM40, TP63, UBE2G1, UFM1, ZC3H7B

Gene set: PMC3470785-NIHMS377161-supplement-3.pdf-529-SGK2 SGK2
Study: PMC3470785
